cytoplasmic ubiquitin ligase complex
Rattus norvegicus, Gene Ontology annotations

A ubiquitin ligase complex found in the cytoplasm.

Identifier: GO:0000153
Parent terms: is a ubiquitin ligase complex; part of cytoplasm
Child terms with annotated genes: ER ubiquitin ligase complex (7); VCB complex (12)
Aspect: cellular component
Evidence codes: IEA electronic annotation; ISO sequence orthology

Genes annotated directly (3):
- Hdac6 (histone deacetylase 6): part of, ISO
- Plaa (phospholipase A2, activating protein): part of, IEA; ISO
- Vcp (valosin-containing protein): part of, IEA; ISO

Further genes annotated to more specific terms (19):
- Vhl (von Hippel-Lindau tumor suppressor)
- Elobl9 (elongin B like 9)
- Fam8a1 (family with sequence similarity 8, member A1)
- Sel1l (SEL1L adaptor subunit of SYVN1 ubiquitin ligase)
- Cul2 (cullin 2)
- Erlec1 (endoplasmic reticulum lectin 1)
- Elobl7 (elongin B like 7)
- Ube2j1 (ubiquitin-conjugating enzyme E2, J1)
- Rbx1 (ring-box 1)
- Os9 (OS9, endoplasmic reticulum lectin)
- Syvn1 (synoviolin 1)
- LOC134479390 (uncharacterized LOC134479390)
- Elob (elongin B)
- Herpud1 (homocysteine inducible ER protein with ubiquitin like domain 1)
- Neurl2 (neuralized E3 ubiquitin protein ligase 2)
- LOC134480734 (elongin-B-like)
- Elobl3 (elongin B like 3)
- ENSRNOG00000066836
- Eloc (elongin C)
